microRNA set: Highly expressed in B cell pre germinal center
Species: Rattus norvegicus
Database: miEAA, Cellular miRNAome Highly expressed mature

microRNAs (6):
rno-miR-140-3p, rno-let-7g-5p, rno-let-7c-5p, rno-miR-423-5p, rno-let-7f-5p, rno-miR-103-3p
